Geoglobus acetivorans: curated Gene Ontology annotations
Source: UniProt-GOA
Evidence codes: EXP inferred from experiment

(2E,6E)-farnesyl diphosphate synthase activity (molecular function, GO:0004337)
- GACE_1337 (Geranylgeranyl pyrophosphate synthase): enables, EXP PMID:30062607

dimethylallyltranstransferase activity (molecular function, GO:0004161)
- GACE_1337: enables, EXP PMID:30062607

geranylgeranyl diphosphate synthase activity (molecular function, GO:0004311)
- GACE_1337: enables, EXP PMID:30062607
